Organism: Dictyostelium discoideum
Source: Gene Ontology annotations
Aspect: molecular function
Evidence codes: IBA biological aspect of ancestor; IEA electronic annotation; TAS traceable author statement

Genes annotated directly (4):
- pikA (phosphatidylinositol-4,5-diphosphate 3-kinase): enables, IEA; IBA
- pikB (phosphatidylinositol-4,5-diphosphate 3-kinase): enables, IEA; IBA
- pikC (phosphatidylinositol-4,5-diphosphate 3-kinase): enables, TAS PMID:10878573; IEA; IBA
- pikE (phosphatidylinositol 3-kinase): enables, IEA; IBA

Genes annotated directly: enables, IBA (4):
- DDB_G0280813 (FYVE-type zinc finger-containing protein)
- pikF (phosphatidylinositol 3-kinase)
- pikG (phosphatidylinositol 3-kinase)
- pikH (Phosphatidylinositol 3-kinase)

GO term: 1-phosphatidylinositol-3-kinase activity
Catalysis of the reaction: a 1-phosphatidyl-1D-myo-inositol + ATP = a 1-phosphatidyl-1D-myo-inositol 3-phosphate + ADP + H+.
Identifier: GO:0016303
Synonyms: 1-phosphatidylinositol 3-kinase activity; PI3-kinase activity; PI3K; PtdIns-3-kinase activity
Parent terms: is a phosphatidylinositol kinase activity
